# somatic diversification of immunoglobulins

Organism: Mus musculus
Source: miEAA, miRPathDB GO Biological process mature

microRNAs (1):
- mmu-miR-3078-5p
